# NONHSAG041914

Organism: Homo sapiens
Source: miEAA, NPInter mature

microRNAs (18):
hsa-miR-495-3p, hsa-miR-365b-3p, hsa-miR-28-3p, hsa-miR-367-3p, hsa-miR-25-3p, hsa-miR-652-3p, hsa-miR-155-3p, hsa-miR-138-2-3p, hsa-miR-5688, hsa-miR-6835-3p, hsa-miR-379-3p, hsa-miR-330-3p, hsa-miR-216a-3p, hsa-miR-365a-3p, hsa-miR-384, hsa-miR-340-5p, hsa-miR-9-5p, hsa-miR-136-3p
